Organism: Danio rerio
Source: Gene Ontology annotations
Aspect: molecular function
Evidence codes: IBA biological aspect of ancestor; IDA direct assay; IEA electronic annotation; ISS sequence or structural similarity

Genes annotated directly (9):
- chd8 (chromodomain helicase DNA binding protein 8): enables, IBA; IEA
- hpf1: enables, IEA; IBA
- usp16 (ubiquitin specific peptidase 16): enables, ISS; IEA
- phf14 (PHD finger protein 14): enables, IDA PMID:34365506
- rnf168 (ring finger protein 168): enables, ISS; IEA
- dpf3 (double PHD fingers 3): enables, ISS PMID:18765789
- rnf8 (ring finger protein 8, E3 ubiquitin protein ligase): enables, ISS; IBA; IEA
- sfmbt2 (Scm like with four mbt domains 2): enables, IEA; IBA
- brd4 (bromodomain containing 4): enables, IDA PMID:18498094

Genes annotated directly: enables, IEA (5):
daxx, mllt10, sfmbt1, smarca2, smarca4b

Genes annotated directly: enables, IBA (43):
- phc3b (polyhomeotic homolog 3b)
- asf1bb
- chd3 (chromodomain helicase DNA binding protein 3)
- rbbp7 (RB binding protein 7, chromatin remodeling factor)
- npm1b (nucleophosmin 1b)
- chd6 (chromodomain helicase DNA binding protein 6)
- chd1 (chromodomain helicase DNA binding protein 1)
- nasp (nuclear autoantigenic sperm protein (histone-binding))
- sbno2b (strawberry notch homolog 2b)
- ssrp1a (structure specific recognition protein 1a)
- ino80 (INO80 complex ATPase subunit)
- chd4b (chromodomain helicase DNA binding protein 4b)
- scml2 (Scm polycomb group protein like 2)
- phc2b (polyhomeotic homolog 2b (Drosophila))
- l3mbtl1a
- rbbp4 (retinoblastoma binding protein 4)
- phc2a (polyhomeotic homolog 2a (Drosophila))
- chd7 (chromodomain helicase DNA binding protein 7)
- srcap (Snf2-related CREBBP activator protein)
- ncapd2 (non-SMC condensin I complex, subunit D2)
- ptmaa (prothymosin alpha a)
- anp32a (acidic nuclear phosphoprotein 32 family member A)
- samd1b (sterile alpha motif domain containing 1b)
- asf1ba
- smarcc2 (SWI/SNF related BAF chromatin remodeling complex subunit C2)
- mbtd1 (mbt domain containing 1)
- phc3a (polyhomeotic homolog 3a)
- samd7 (sterile alpha motif domain containing 7)
- si:ch211-222l21.1 (si:ch211-222l21.1)
- chd9 (chromodomain helicase DNA binding protein 9)
- chd2 (chromodomain helicase DNA binding protein 2)
- anp32b (acidic nuclear phosphoprotein 32 family member B)
- chd4a (chromodomain helicase DNA binding protein 4a)
- scml4 (Scm polycomb group protein like 4)
- ptmab (prothymosin alpha b)
- samd1a (sterile alpha motif domain containing 1a)
- smarcc1a (SWI/SNF related BAF chromatin remodeling complex subunit C1a)
- npm1a (nucleophosmin 1a)
- nap1l4a (nucleosome assembly protein 1-like 4a)
- baz1b (bromodomain adjacent to zinc finger domain, 1B)
- rsf1a (remodeling and spacing factor 1a)
- l3mbtl1b
- npm2a (nucleophosmin/nucleoplasmin, 2a)

Genes annotated directly: enables, ISS (8):
- sap30l (sap30-like)
- dnajc2 (DnaJ heat shock protein family (Hsp40) member C2)
- rag1 (recombination activating 1)
- tonsl (tonsoku-like, DNA repair protein)
- prkcbb (protein kinase C, beta b)
- prmt6 (protein arginine methyltransferase 6)
- sart3 (spliceosome associated factor 3, U4/U6 recycling protein)
- uhrf1 (ubiquitin-like with PHD and ring finger domains 1)

Genes annotated directly: enables, ISS; IBA (4):
- spty2d1 (SPT2 chromatin protein domain containing 1)
- anp32e (acidic nuclear phosphoprotein 32 family member E)
- mysm1 (Myb-like, SWIRM and MPN domains 1)
- supt6h

GO term: histone binding
Binding to a histone, any of a group of water-soluble proteins found in association with the DNA of eukaryotic or archaeal chromosomes. They are involved in the condensation and coiling of chromosomes during cell division and have also been implicated in gene regulation and DNA replication. They may be chemically modified (methylated, acetlyated and others) to regulate gene transcription.
Identifier: GO:0042393
Parent terms: is a protein binding
